microRNA set: GNG12
Species: Homo sapiens
Database: miEAA, NPInter mature

microRNAs (25):
hsa-miR-577, hsa-miR-584-5p, hsa-miR-9-3p, hsa-miR-372-3p, hsa-miR-3156-5p, hsa-miR-590-3p, hsa-miR-21-3p, hsa-miR-29b-2-5p, hsa-miR-532-3p, hsa-miR-103b, hsa-miR-29a-3p, hsa-miR-4256, hsa-miR-646, hsa-miR-33a-3p, hsa-miR-186-3p, hsa-miR-105-3p, hsa-miR-3142, hsa-miR-29c-3p, hsa-miR-3163, hsa-miR-641, hsa-miR-548o-3p, hsa-miR-216a-3p, hsa-miR-3065-3p, hsa-miR-495-3p, hsa-miR-16-1-3p
